# cAMP-dependent protein kinase regulator activity

Organism: Canis lupus familiaris
Source: Gene Ontology annotations
Aspect: molecular function
Evidence codes: IEA electronic annotation

Modulation of the activity of the enzyme cAMP-dependent protein kinase.

Genes annotated directly: enables, IEA (5):
- PRKAG2 (protein kinase AMP-activated non-catalytic subunit gamma 2)
- PRKAR1A (protein kinase cAMP-dependent type I regulatory subunit alpha)
- PRKAR1B (protein kinase cAMP-dependent type I regulatory subunit beta)
- PRKAR2A (protein kinase cAMP-dependent type II regulatory subunit alpha)
- PRKAR2B (protein kinase cAMP-dependent type II regulatory subunit beta)

Further genes annotated to more specific terms (2):
PKIA RAB13

Identifier: GO:0008603
Synonyms: 3',5' cAMP-dependent protein kinase regulator activity; 3',5'-cAMP-dependent protein kinase regulator activity; adenosine 3',5'-cyclophosphate-dependent protein kinase regulator activity; cyclic AMP-dependent protein kinase regulator activity
Parent terms: is a protein kinase regulator activity
Child terms with annotated genes: cAMP-dependent protein kinase inhibitor activity (7)
